# COMA complex

Organism: Saccharomyces cerevisiae S288C
Source: Gene Ontology annotations
Aspect: cellular component
Evidence codes: IDA direct assay; IPI physical interaction

A kinetochore multiprotein complex that bridges the subunits that are in contact with centromeric DNA and the subunits bound to microtubules during kinetochore assembly. In yeast, consists of Ctf19p, Okp1p, Mcm21p, and Ame1p.

Genes annotated directly (4):
- AME1 (Ame1p): part of, IDA PMID:14633972; IPI PMID:14633972
- CTF19 (Ctf19p): part of, IDA PMID:14633972; IPI PMID:14633972
- MCM21 (Mcm21p): part of, IDA PMID:14633972; IPI PMID:14633972
- OKP1 (Okp1p): part of, IDA PMID:14633972; IPI PMID:14633972

Identifier: GO:0000817
Synonyms: Ctf19p-Okp1p-Mcm1p-Ame1p complex
Parent terms: is a nuclear protein-containing complex; part of nuclear chromosome; part of kinetochore
